platelet alpha granule
Rattus norvegicus, Gene Ontology annotations

A secretory organelle found in blood platelets, which is unique in that it exhibits further compartmentalization and acquires its protein content via two distinct mechanisms: (1) biosynthesis predominantly at the megakaryocyte (MK) level (with some vestigial platelet synthesis) (e.g. platelet factor 4) and (2) endocytosis and pinocytosis at both the MK and circulating platelet levels (e.g. fibrinogen (Fg) and IgG).

Identifier: GO:0031091
Synonyms: platelet alpha-granule
Parent terms: is a secretory granule
Child terms with annotated genes: platelet alpha granule membrane (3)
Aspect: cellular component
Evidence codes: IDA direct assay; IEA electronic annotation; ISO sequence orthology

Genes annotated directly (4):
- F8 (coagulation factor VIII): located in, IEA
- Igfbp3 (insulin-like growth factor binding protein 3): located in, IDA PMID:9449625
- Igf1 (insulin-like growth factor 1): located in, IDA PMID:9449625
- Pf4 (platelet factor 4): located in, IDA PMID:2379543

Genes annotated directly: located in, IEA; ISO (8):
- Thbs1 (thrombospondin 1)
- Thbs2 (thrombospondin 2)
- Mmrn1 (multimerin 1)
- Stxbp3 (syntaxin binding protein 3)
- Fgb (fibrinogen beta chain)
- Treml1 (triggering receptor expressed on myeloid cells-like 1)
- Stxbp1 (syntaxin binding protein 1)
- F5 (coagulation factor V)

Genes annotated directly: located in, ISO (8):
- Fgg (fibrinogen gamma chain)
- Vamp7 (vesicle-associated membrane protein 7)
- Serpine2 (serpin family E member 2)
- Sparc (secreted protein acidic and cysteine rich)
- Vps33b (VPS33B, late endosome and lysosome associated)
- Serpina5 (serpin family A member 5)
- Fga (fibrinogen alpha chain)
- Ppbp (pro-platelet basic protein)

Further genes annotated to more specific terms (2):
- Snca (synuclein alpha)
- Selp (selectin P)
